Curated Gene Ontology annotations of one organism
Evidence codes: ISS sequence or structural similarity

oxygen evolving activity (molecular function, GO:0010242)
- psbD (Photosystem II D2 protein): enables, ISS

Organism: Synechococcus phage S-WHM1
